Organism: Gallus gallus
Source: Gene Ontology annotations
Aspect: molecular function
Evidence codes: IBA biological aspect of ancestor; IEA electronic annotation

Genes annotated directly (1):
- RPGRIP1L (RPGRIP1 like): enables, IBA; IEA

GO term: thromboxane A2 receptor binding
Binding to a thromboxane A2 receptor.
Identifier: GO:0031870
Synonyms: prostanoid TP receptor binding
Parent terms: is a prostanoid receptor binding
